Organism: Homo sapiens
Source: CellMarker 2.0
Tissue: Undefined
Condition: normal

Marker genes (31):
- CCR4 (C-C motif chemokine receptor 4): reported as CD194; company (PMID ); experiment (PMID 33900375)
- CD101 (CD101 molecule): company (PMID )
- CD4 (CD4 molecule): company (PMID )
- CNGB1 (cyclic nucleotide gated channel subunit beta 1): reported as GARP; company (PMID )
- CTLA4 (cytotoxic T-lymphocyte associated protein 4): reported as CD152, CTLA-4; company (PMID ); experiment (PMID 33900375)
- CXCR6 (C-X-C motif chemokine receptor 6): experiment (PMID 33900375)
- ENTPD1 (ectonucleoside triphosphate diphosphohydrolase 1): reported as CD39; company (PMID )
- EOS (eosinophilia, familial): company (PMID )
- FOXP3 (forkhead box P3): experiment (PMID 33900375)
- FR4: company (PMID )
- IKZF2 (IKAROS family zinc finger 2): experiment (PMID 33900375)
- IL-12: company (PMID )
- IL10 (interleukin 10): reported as IL-10; company (PMID )
- IL1R1 (interleukin 1 receptor type 1): company (PMID )
- IL1R2 (interleukin 1 receptor type 2): reported as CD121b; company (PMID )
- IL2RA (interleukin 2 receptor subunit alpha): reported as CD25; company (PMID ); experiment (PMID 33900375)
- ITGA2 (integrin subunit alpha 2): experiment (PMID 23624599, 28929191)
- ITGAE (integrin subunit alpha E): reported as CD103; company (PMID )
- LAG-3: experiment (PMID 23624599)
- LAG3 (lymphocyte activating 3): reported as CD223; company (PMID ); experiment (PMID 28929191)
- LAP (Laryngeal adductor paralysis): company (PMID )
- NT5E (5'-nucleotidase ecto): reported as CD73; company (PMID )
- REL (REL proto-oncogene, NF-kB subunit): company (PMID )
- SELL (selectin L): reported as CD62L; company (PMID )
- SMAD3 (SMAD family member 3): company (PMID )
- STAT5A (signal transducer and activator of transcription 5A): reported as STAT5; company (PMID )
- TGF-beta: company (PMID )
- TIGIT (T cell immunoreceptor with Ig and ITIM domains): company (PMID )
- TNFRSF18 (TNF receptor superfamily member 18): reported as CD357, GITR; company (PMID ); experiment (PMID 33900375)
- TNFRSF4 (TNF receptor superfamily member 4): reported as CD134; company (PMID )
- TNFRSF9 (TNF receptor superfamily member 9): reported as CD137; company (PMID )

Cell type: Regulatory T (Treg) cell, Undefined
Cell Ontology: CL:0000815
Papers: Coexpression of CD49b and LAG-3 identifies human and mouse T regulatory type 1 cells. Nature medicine 2013 (PMID 23624599) | Overview of LAG-3-Expressing, IL-10-Producing Regulatory T Cells. Current topics in microbiology and immunology 2017 (PMID 28929191) | STARTRAC analyses of scRNAseq data from tumor models reveal T cell dynamics and therapeutic targets. The Journal of experimental medicine 2021 (PMID 33900375)
